Transcription factor: ESRRG (estrogen related receptor gamma)
Species: Homo sapiens
Database: DoRothEA, low-confidence levels D and E
Confidence scale: A (highest, curated) to E (lowest, predicted from motifs or co-expression)

Confidence E, positive mode of regulation (769):
MATN1, TMEM139, ACP3, ZFP3, CMBL, DEDD2, EGF, CYP2J2, ARHGEF6, PPP1R16B, ADCY5, PGCKA1, TAS2R40, RARA, ADGRV1, THRA, TGM5, SLITRK5, PTGR2, GLB1L, PABPC4L, RBM17, MYH7B, TMPRSS2, RUNX1T1,
H2BC9, CKMT1A, XKRX, MYH13, FAM181A, FXYD4, KLHL10, SUCLA2, GALNT14, LRRC27, CRYGS, ANKRD24, CTPS1, NPIPA1, B3GALT2, SGCG, SLC25A4, SYP, CNTN1, ABHD1, ATP6V0D1, CADPS2, RAP1GAP, ACSS1, TCF20,
LRRC7, HCRTR1, XYLT1, DAZAP2, MEGF10, ZNF274, PIAS2, TRADD, BPIFB1, PTGR1, GPR155, MAPDA, CHD5, OR51F1, VDAC3, NLRC5, TWIST1, ITGB6, SLC41A3, TNNT1, RBFOX1, KCNIP4, NDUFS2, UGT8, GSTT2B,
B3GAT1, AURKC, GOLGA2, TTYH1, PDE11A, PPP1R26, PPFIBP2, DCDC2, CYP39A1, LTF, ITGAM, SCAND3, WDR93, NCF4, ACTN3, HINT1, KLHL31, APOE, MRAP2, ZNF527, NPIPB5, SLC2A11, RNF44, PACSIN1, FLNA,
HPRT1, LRRC1, PCM1, PRDX3, CAP2, KCNN3, PGLYRP2, PDE6B, RNF150, PKIA, ABCB9, HAGH, CACNA2D1, SF3B1, GOT1, DAND5, WFDC10B, NETO2, KCNE4, FBXO31, WDFY3, EVA1A, RPS6KA1, SS18L1, HADHB,
FSCN2, POLA2, AUP1, HHATL, SULF1, RSPH6A, CRYM, SPG11, CASQ2, SYNE1, NLRP10, PLGLB2, THSD4, ALDH6A1, LIMK2, ASB11, CLK4, PLXNA4, FN3K, RS1, LIPH, KIAA1958, SLC30A3, HTR4, TNR,
STPG2, LSM12, FRMD3, MGAT4B, FAXC, LIMCH1, SDHD, CCNY, ATP6AP2, UBE2S, ESF1, GPD1L, INPP5J, SERPIND1, NPIPB9, CIMAP1D, SLC16A13, GABRA2, MT1B, HSPA9, SPX, MAGEB18, DNAH3, KRT8, RTTN,
TRIM2, RALGPS1, UQCR10, SERPINA2, SCUBE3, SYT2, PPP1R3E, ADAM19, CHRD, GRAP2, ATP5MC3, ANO5, CAPN11, KIAA0586, PIP5K1B, NBEA, SORBS2, LGALS14, IDH2, AOC2, HERPUD1, FLI1, CXXC4, PFKM, ATP1B2,
LYVE1, MXRA8, CXCR1, PDCD4, UGT2A3, ACAT1, UNC5D, ZNF320, STK33, ABCA7, IL33, NEDD4L, ESRRA, ASTN2, SIL1, TRMT1, EHHADH, OSBPL9, XXYLT1, NIBAN1, WNK2, NPIPB3, NLRC3, SLC27A6, CHST9,
ST6GALNAC5, SORL1, MAPKAP1, TMPRSS3, UNC5B, PDGFRA, LRIG1, FGF12, CORO2B, TRMT44, RIMS2, WSCD2, PES1, PRKN, NPIPA7, HIBADH, SHISA5, TENM4, COBL, C3orf18, LGALS16, LMOD3, ADAMTSL1, SPAG9, SLC35G5,
PDHA1, MEMO1, NADK, HELZ, ARF1, MYLK, LPAR3, SLC4A4, APOBEC2, PDGFRB, IQCH, IBTK, CACNA1E, SEC14L1, TRIM49D2, EPM2A, SLC25A12, KLHL7, ZNF436, SLC60A1, NPIPA5, GATB, PIN4, CHPT1, NDUFA5,
MIB1, NPIPB6, MPC2, NCEH1, FERMT1, SLC1A1, LMO7, LGALS13, KIF21A, LEKR1, CENPI, MOCS2, H3C7, STAR, GABRB1, TH, PPM1L, FBLIM1, BMP7, ITGAX, EMC4, DIP2C, SPINK5, CAMK2N1, FUT9,
CD99L2, MGAT4A, TUT1, MDN1, SH3GL2, GCNT2, TIMM8B, PLCL1, MX1, SLC4A11, GNAL, CKMT2, PI16, BTD, PLXNB3, POLR3E, S100A5, ATP5F1A, PECR, LRRTM3, NCAM1, BRPF3, SH3BP5, ABHD3, LOXHD1,
SH2D4B, DSG2, EPDR1, MRPS25, C20orf202, CLSTN1, KARS1, NWD1, XK, BRME1, FAM156A, RASAL3, OR6B1, MPPED2, IDI1, RXRG, EMP3, ISOC1, OSBPL10, NDUFAF4, CCDC68, OC90, PGGHG, SCP2, SLC22A23,
PCLO, CRB2, RFFL, CEP295NL, OR13D1, ST3GAL6, PRKAR2B, EDARADD, RILPL1, ANKAR, CLMB, C21orf58, STEAP2, C11orf71, AP1B1, CYP4F3, DCAF10, DENND5A, ADIPOR1, TSNAX, RABGAP1L, FGF9, CHI3L1, PYGL, BNC2,
RCAN1, SEC14L4, NKAPD1, ELAPOR1, FBXL17, TRPM3, C1orf210, RAB20, ESYT2, THRAP3, SSPN, TAB3, MYH14, CDH16, SIPA1, UQCRC2, RNF43, BLNK, B3GALNT1, USP50, ERLIN2, ELN, AFG1L, MROH7, ZSCAN2,
SMARCD3, RASSF6, NR3C2, CKMT1B, B4GALT6, DMTN, TRIM48, FREM2, MYPOP, CRIPTO, SCYL1, PPARGC1A, CDH2, SH3BP5L, PTGIR, ABCG1, SMPX, AK9, LRRC2, FER1L5, ASB16, SLC2A12, RGS4, RPL36A, ZDHHC24,
ETV1, SCN3A, RAB36, SHANK2, AKAIN1, GCNT7, NMT2, HOMER2, CLEC4G, AIFM1, SGSM1, SERPINA4, AFP, PCCA, LRP1B, MLST8, EYA1, CATSPERB, AIFM3, FRMD6, ANK3, HEATR5A, DMD, GPT2, PRKAA2,
GTF2IRD1, RHPN2, C4BPB, GSTO2, PIK3C2B, CLDN8, UBE3A, TSGA10, PSG3, C9orf153, CPNE1, ZNF821, DEPTOR, CFAP46, ABCD2, ITSN1, CDS2, WWC2, ACE2, NDUFB3, ESRRB, EXOC1, MARCHF11, MYRIP, OOEP,
SLC5A9, CSAG3, RIMKLA, PHF6, LDHB, ASB5, OXT, TUBB8, PAM, PGC, SSMEM1, DAPK3, CUBN, GOSR1, ZNF608, CHRM4, CDH20, SIRT6, SLC5A8, NNT, COLQ, PAIP2B, LRIT3, SYNPO, KMT2E,
DNAJC5B, CDS1, TRAF5, MYRF, CAMK2B, DNAH12, NRXN1, DNAH9, ZYG11B, ADCY2, CNTRL, CSAG1, RBPMS2, GAPDH, RNF128, FAM47E, ZNF529, OPRL1, NDUFS1, B4GALNT3, ENPP5, CLCN3, PDE4C, KIR2DL4, TENM2,
SLC5A1, TMEM269, FAM193B, HPCAL1, WDR35, TMEM182, DPH3, NUDT12, NLRC4, ARFGEF3, NIPSNAP2, ERMP1, SUCLG1, SYNJ2BP, MTMR6, TNIK, SLC4A3, TF, OR5M3, NDRG2, MSN, CLYBL, SPTBN4, CD22, PLOD2,
SAMD4A, ESRP1, ALDH1A1, OBSL1, ALDH5A1, MECR, MTF2, FBRS, ERBB3, ASAH1, PPP5C, IL1RN, PAQR7, DLEC1, FOCAD, PLN, FRRS1L, TEX9, OR9Q2, RXFP4, NPR1, CPNE5, MAP2, ATP1B1, SPSB4,
CAPN9, RPN1, WFDC10A, ARSH, BTK, DEFB134, EMILIN3, SHANK1, GIPR, KRT73, MAP3K15, OBP2A, DBT, ATF1, MFSD2B, FNDC7, AKAP19, FARSA, RIMKLB, PEX39, TTC16, KATNBL1, AKAP6, SPAG16, TAF7L,
GGT6, FZD4, MAGI1, RGS6, CYP2C8, DUOXA1, SFI1, MARCKSL1, BIN2, OR5C1, PWWP3B, KCTD1, PSMC3IP, SLC9A1, MAPK10, DGLUCY, CD53, NCMAP, CCS, SPIB, SETSIP, RIPOR1, FOLR1, PCNX2, CLUL1,
GGNBP2, WDR72, DOK2, SLC38A9, SLC9A7, ACADSB, CRACR2B, ZMYND12, NPIPA3, ACSS2, DYM, NUCB2, SCGN, SNX21, ZC3H12D, KRTAP11-1, EPN3, KLF12, MSI2, WTAP, ENPEP, HHLA2, COL6A1, GJB1, ARHGAP28,
SLC16A7, RIPK3, RAX2, ADAMTS19, SRXN1, MBD3L1, CES2, GKAP1, CSRP3, TMEM178B, HBG2, PRM1, PLA2R1, MYO7A, AK3, RXRB, SLC7A4, PTPN4, DEPDC5, RAB1B, EPHA10, ANKS1B, PROM1, ZNF761, SIAE,
CABLES2, BCL9L, NIPAL3, NDUFA8, VWA8, BATF, P2RY6, RAB30, SDSL, CDC25B, DUSP10, TMEM161B, REEP1, ANKDD1A, LILRB2, PALM, SEC11A, DCDC1, ZNF322, MOGAT3, SCN2B, KRT74, CAMTA1, ASTN1, NR0B1,
GK, TENM3, JAK1, TUBA4A, PLCH1, RASGRP2, MINK1, FIP1L1, SLC9A2, PLEKHH1, EIF4EBP1, BTN2A2, DMRTA1, MFSD6L, ATP10B, GATM, TMCO4, RNF40, OR8B4, IQGAP2, EDA2R, CCDC141, MDH1, MED13, MYO6,
LINGO1, CNOT10, SCOC, CCDC78, AQP4, ACSL6, LUZP1, TSFM, HDAC7, DPY19L4, ZACN, CAPS2, CEP76, LRRC8D, DNAJB13, COX6C, AUH, E2F2, XKR6, TKT, TGM2, DMXL2, MYO18A, EPCAM, ADGRA2,
MAGI3, OR13J1, PNPLA4, CHRM2, TBCEL, TBC1D4, PRKCZ, HACL2, CFAP70, NSRP1, PDHX, DNPH1, C11orf65, FBRSL1, MYOT, LRIG2, TSPAN12, CCDC8, ZNF676
